# Conventional dendritic cell 2a(cDC2a), Brain, Glioblastoma

Organism: Homo sapiens
Source: CellMarker 2.0
Tissue: Brain
Condition: Glioblastoma

Marker genes (18):
- CLEC11A (C-type lectin domain containing 11A): experiment (PMID 33782623)
- CD207 (CD207 molecule): experiment (PMID 33782623)
- CD1A (CD1a molecule): experiment (PMID 33782623)
- CDH17 (cadherin 17): experiment (PMID 33782623)
- CCR6 (C-C motif chemokine receptor 6): experiment (PMID 33782623)
- GNGT2 (G protein subunit gamma transducin 2): experiment (PMID 33782623)
- CEACAM3 (CEA cell adhesion molecule 3): experiment (PMID 33782623)
- CD1E (CD1e molecule): experiment (PMID 33782623)
- IL22RA2 (interleukin 22 receptor subunit alpha 2): experiment (PMID 33782623)
- AREG (amphiregulin): experiment (PMID 33782623)
- PARM1 (prostate androgen-regulated mucin-like protein 1): experiment (PMID 33782623)
- SUSD3 (sushi domain containing 3): experiment (PMID 33782623)
- TNNI2 (troponin I2, fast skeletal type): experiment (PMID 33782623)
- CST7 (cystatin F): experiment (PMID 33782623)
- NDRG2 (NDRG family member 2): experiment (PMID 33782623)
- SMAGP (small cell adhesion glycoprotein): experiment (PMID 33782623)
- FCER1A (Fc epsilon receptor Ia): experiment (PMID 33782623)
- CD59 (CD59 molecule (CD59 blood group)): experiment (PMID 33782623)

Papers: Single-cell profiling of myeloid cells in glioblastoma across species and disease stage reveals macrophage competition and specialization. Nature neuroscience 2021 (PMID 33782623)
